positive regulation of calcium ion-dependent exocytosis of neurotransmitter
Rattus norvegicus, Gene Ontology annotations

Any process that activates or increases the frequency, rate or extent of calcium ion-dependent exocytosis of neurotransmitter.

Identifier: GO:1903235
Synonyms: up regulation of calcium ion-dependent exocytosis of neurotransmitter; up-regulation of calcium ion-dependent exocytosis of neurotransmitter; upregulation of calcium ion-dependent exocytosis of neurotransmitter
Parent terms: is a positive regulation of calcium ion-dependent exocytosis; is a regulation of calcium ion-dependent exocytosis of neurotransmitter; is a positive regulation of synaptic vesicle exocytosis
Regulates: positively regulates calcium ion-regulated exocytosis of neurotransmitter
Aspect: biological process
Evidence codes: IEA electronic annotation; IMP mutant phenotype; ISO sequence orthology; ISS sequence or structural similarity

Genes annotated directly (3):
- Cacna1b (calcium voltage-gated channel subunit alpha1 B): involved in, IMP (occurs in hippocampal neuron) PMID:23699505
- Ppp3ca (protein phosphatase 3 catalytic subunit alpha): acts upstream of or within, IMP (occurs in hippocampal neuron) PMID:23699505
- Syt1 (synaptotagmin 1): involved in, ISS; IEA; ISO
